Organism: Homo sapiens
Source: Gene Ontology annotations
Aspect: biological process
Evidence codes: IEA electronic annotation; IMP mutant phenotype; ISS sequence or structural similarity

Genes annotated directly (3):
- CD36 (CD36 molecule (CD36 blood group)): involved in, ISS (occurs in hippocampal pyramidal neuron); IEA
- KCNB1 (potassium voltage-gated channel subfamily B member 1): involved in, ISS; IEA
- KCNK16 (potassium two pore domain channel subfamily K member 16): involved in, IMP PMID:34032641

Further genes annotated to more specific terms (67):
CTNNA3, KCNK3, NALCN, JUP, SUMO1, CNR2, TNF, KCNJ2, GBA1, DSC2, NPS, CXADR, CAV1, SLC9A1, FGF12, MIR328, TBX18, KCNE3, CASQ2, HCN4, RYR2, MTNR1B, MIR1-1, SLC8A2, GJA5,
CAMK2D, UNC80, CACNA2D1, CACNA1C, HCN1, MIR133A1, CHRNB2, SPTBN4, TACR1, FGF13, DLG1, AKAP9, TAC1, HCN3, CAV3, SCN5A, NOS1AP, SLC4A3, TRPA1, RNF207, NALF1, NOS1, DSG2, TMEM161B, DSP,
CACNB3, FMR1, ANK2, NPY2R, RANGRF, UNC79, BIN1, MIR208A, ADRA1A, CALM3, ATP2A2, FLNA, PKP2, KCNK9, CALM1, KCNC2, TRPM4

GO term: regulation of action potential
Any process that modulates the frequency, rate or extent of action potential creation, propagation or termination. This typically occurs via modulation of the activity or expression of voltage-gated ion channels.
Identifier: GO:0098900
Parent terms: is a regulation of membrane potential; is a regulation of biological process
Regulates: regulates action potential
Child terms with annotated genes: regulation of skeletal muscle contraction via regulation of action potential (1); negative regulation of action potential (6); positive regulation of action potential (9); regulation of cardiac muscle cell action potential (31); regulation of membrane repolarization during action potential (13); regulation of neuronal action potential (10); regulation of action potential firing rate (3); regulation of action potential firing pattern (1)
